# acetylcholine secretion

Organism: Bos taurus
Source: Gene Ontology annotations
Aspect: biological process
Evidence codes: ISS sequence or structural similarity

The regulated release of acetylcholine by a cell.

Genes annotated directly (1):
- SLC44A4 (solute carrier family 44 member 4): involved in, ISS

Identifier: GO:0061526
Parent terms: is a acetylcholine transport; is a signal release
